# TSHZ3 (teashirt zinc finger homeobox 3)

Organism: Homo sapiens
Source: ChEA3 tissue library, colon
Content: genes co-expressed with the factor in samples of this tissue

Co-expressed genes (300):
PTGS1 EML1 POPDC1 MXRA8 CLMP FGF7 MRGPRF ARMCX1 CAVIN3 SPART ANGPTL2 TSPAN2 FOXF1 CACNA2D1 IRAG1 SELENOM EVC DZIP1 TNFSF12 ZNF25 SORBS2 C8orf88 PDLIM3 FAM110B JAZF1
MYOCD MOXD1 CLIP3 SYNC PLA2G5 PNMA1 BOC JAM3 RECK RAB34 ACTA2 EMILIN1 PARVA FBLN5 SMYD1 SLFN12 FAT4 MASP1 LIMS2 NFATC4 SERPING1 SHISAL1 SDC2 TSPYL5 ATP2B4
CTBS NEXN RBPMS PDGFC GDNF SULF1 DDR2 CHRM2 CPXM2 PDGFRB DPYSL3 TRPC4 MXRA7 CALHM5 KLF7 NR3C1 CPED1 MS4A7 ITIH5 GUCY1B1 TPM2 PDLIM7 SPARCL1 MSC C1QTNF7
NRSN2 THY1 ZEB1 PMP22 PLPP3 PALLD MAP9 ARSB SGCE ASB2 PLPP7 ISLR COL6A2 SCARF2 KCNMB1 PDE7B KANK2 COL6A1 RWDD1 NFIC HIC1 LMO3 SIK3 DIXDC1 NECAB1
MSRB3 CCBE1 FKBP7 DCHS1 PRKD1 DAAM2 OLFML2A PRKG1 TPM1 ZBTB4 ARHGAP6 MFAP4 REEP1 MICU3 PGR CNRIP1 HSPB6 DLC1 FERMT2 MARCHF2 PDZRN3 PIP4P2 TNC SGCD STON1
RAB9B POLR3GL GNB4 RAB6C-AS1 SSC5D DNAJB5 CTIF DENND2B COMP RBMS1 ZNF880 TGFB1I1 JAK2 PPP1R1A PTPRM CTSC ATP1A2 STARD13 MYL9 FRY RPS2P32 CCL2 FSTL1 TNS1 UBA3
IFFO1 MEIS1 ZBTB49 HHIPL1 FBXL22 HLX PDGFRA SEC31A TANGO2 SPON2 RNF130 THSD7A ANK2 HGF NAP1L5 NME4 CSRP1 SKIDA1 PODN FLNC SPEG HEATR3 LHFPL6 HTRA1 KCNMA1
CTSK IFT57 TWIST2 HSPB8 TAGLN NRXN3 PPP1R12B HLF SERPINB8 FEZ1 RP5-862P8.3 COL5A2 COL6A3 NTM FHL1 GPC6 ANTXR2 RTN1 GLT8D2 PTGER2 RRAS LAYN PDE1C EFEMP2 AKT3
BPGM RUNX1T1 TXNDC15 ACTG2 ACOX3 ZNF532 ANGPT1 C14orf132 TIMM10B MPDZ COL16A1 SCN2B SVEP1 ZCCHC24 SEMA3E HECTD2 LTC4S CACNA1C NKX2-3 TCEAL3 SGSM1 TYROBP ADAM33 CYS1 ACOT2
PGM5 JAM2 ROR2 PRRT3 TOR1A SNX29 MN1 MYOC BNC2 ITGA1 MAP10 CCDC107 LAMA2 SMTN RNF150 ABI3 PBX3 EPM2A SSBP2 COL5A1 AGTR1 BST1 NIBAN1 NDN GADD45G
NRXN1 MYLK TRBV26OR9-2 FXYD6 PTGIS S1PR3 JPH2 AOC3 FAT3 CFAP91 MEF2D ECRG4 HS3ST3A1 TMX2-CTNND1 COPZ2 IGHMBP2 RAB7B PIK3R1 RUSC2 PRICKLE4 NPTX1 NNMT IKBKB FAM117A IL31RA
CTD-2349B8.1 IL15RA SLITRK3 GFRA1 POGLUT1 PEG3 INSYN1 MAMDC2 LRCH2 KIAA0513 PLEKHO1 HGH1 TTC28 EIF1 TMEM35A CFL2 JCAD MARCHF4 DCN DPT THAP2 ZXDA NDUFB4P1 TPO CNN1
